# Endothelial cell, Lung, Lung Cancer

Organism: Homo sapiens
Source: CellMarker 2.0
Tissue: Lung
Condition: Lung Cancer

Marker genes (5):
- CLDN5 (claudin 5): experiment (PMID 35108060)
- ESM1 (endothelial cell specific molecule 1): experiment (PMID 16168566)
- MCAM (melanoma cell adhesion molecule): reported as CD146; experiment (PMID 24236063)
- PECAM1 (platelet and endothelial cell adhesion molecule 1): reported as CD31; experiment (PMID 24236063)
- VWF (von Willebrand factor): experiment (PMID 24236063, 34247147)

Cell Ontology: CL:0000115
Papers: Endocan or endothelial cell specific molecule-1 (ESM-1): a potential novel endothelial cell marker and a new target for cancer therapy. Biochimica et biophysica acta 2005 (PMID 16168566) | Identification and characterization of angiogenesis targets through proteomic profiling of endothelial cells in human cancer tissues. PloS one 2013 (PMID 24236063) | Single-Cell Analyses Reveal Diverse Mechanisms of Resistance to EGFR Tyrosine Kinase Inhibitors in Lung Cancer. Cancer research 2021 (PMID 34247147) | Lung cancer scRNA-seq and lipidomics reveal aberrant lipid metabolism for early-stage diagnosis. Science translational medicine 2022 (PMID 35108060)
